termination of RNA polymerase III transcription (GO:0006386)
Mus musculus, miEAA, GO Annotations indirect mature

microRNAs (8):
mmu-miR-466g mmu-miR-329-3p mmu-miR-362-3p mmu-miR-9-5p mmu-miR-17-5p mmu-miR-3097-3p mmu-miR-717 mmu-miR-127-3p
